GO term: myo-inositol transmembrane transporter activity
Species: Candida tropicalis MYA-3404
Database: Gene Ontology annotations
Description: Enables the transfer of myo-inositol from one side of a membrane to the other. Myo-inositol is 1,2,3,4,5/4,6-cyclohexanehexol, a growth factor for animals and microorganisms.
Identifier: GO:0005365
Synonyms: vitamin Bh transporter activity
Parent terms: is a polyol transmembrane transporter activity
Aspect: molecular function
Evidence codes: IEA electronic annotation

Genes annotated directly (1):
- ITR1 (myo-inositol transporter): enables, IEA
